regulation of mitochondrial membrane permeability (GO:0046902)
Rattus norvegicus, miEAA, GO Annotations indirect mature

microRNAs (9):
rno-miR-1-3p, rno-miR-124-3p, rno-miR-145-5p, rno-miR-15b-5p, rno-miR-16-5p, rno-miR-17-5p, rno-miR-29a-3p, rno-miR-34a-5p, rno-miR-98-5p
